Cyclic neutropenia
Homo sapiens, Enrichr library Rare Diseases AutoRIF Gene Lists

Set type: genes associated with a disease
Resource: https://amp.pharm.mssm.edu/geneshot/

Genes (75):
- AAAS (aladin WD repeat nucleoporin)
- ADA (adenosine deaminase)
- AP3B1 (adaptor related protein complex 3 subunit beta 1)
- ATF4 (activating transcription factor 4)
- ATF6 (activating transcription factor 6)
- BAX (BCL2 associated X, apoptosis regulator)
- BCL2L1 (BCL2 like 1)
- BCR (BCR activator of RhoGEF and GTPase)
- BOLL (boule RNA binding protein)
- C3 (complement C3)
- CA2 (carbonic anhydrase 2)
- CAPS (calcyphosine)
- CAPS2 (calcyphosine 2)
- CARD9 (caspase recruitment domain family member 9)
- CD14 (CD14 molecule)
- CD2 (CD2 molecule)
- CD33 (CD33 molecule)
- CD34 (CD34 molecule)
- CD4 (CD4 molecule)
- CD40 (CD40 molecule)
- CD80 (CD80 molecule)
- CDC42 (cell division cycle 42)
- CEBPA (CCAAT enhancer binding protein alpha)
- COL1A1 (collagen type I alpha 1 chain)
- COL1A2 (collagen type I alpha 2 chain)
- CSF3R (colony stimulating factor 3 receptor)
- CTSG (cathepsin G)
- CXCL10 (C-X-C motif chemokine ligand 10)
- DDIT3 (DNA damage inducible transcript 3)
- DOCK8 (dedicator of cytokinesis 8)
- DSPP (dentin sialophosphoprotein)
- EIF2AK3 (eukaryotic translation initiation factor 2 alpha kinase 3)
- ELAC2 (elaC ribonuclease Z 2)
- ELANE (elastase, neutrophil expressed)
- ENDOU (endonuclease, poly(U) specific)
- G6PC3 (glucose-6-phosphatase catalytic subunit 3)
- GCA (grancalcin)
- GFI1 (growth factor independent 1 transcriptional repressor)
- HAX1 (HCLS1 associated protein X-1)
- HOXB8 (homeobox B8)
- HP (haptoglobin)
- HSPA5 (heat shock protein family A (Hsp70) member 5)
- IFNG (interferon gamma)
- IL18 (interleukin 18)
- KIT (KIT proto-oncogene, receptor tyrosine kinase)
- KY (kyphoscoliosis peptidase)
- LDB3 (LIM domain binding 3)
- LEF1 (lymphoid enhancer binding factor 1)
- MAG (myelin associated glycoprotein)
- MAL (mal, T cell differentiation protein (MAL blood group))
- MALT1 (MALT1 paracaspase)
- MEFV (MEFV innate immunity regulator, pyrin)
- MIF (macrophage migration inhibitory factor)
- MPL (MPL proto-oncogene, thrombopoietin receptor)
- MSC (musculin)
- NLRP3 (NLR family pyrin domain containing 3)
- POMC (proopiomelanocortin)
- PPP1R15A (protein phosphatase 1 regulatory subunit 15A)
- RAN (RAN, member RAS oncogene family)
- REL (REL proto-oncogene, NF-kB subunit)
- RPS19 (ribosomal protein S19)
- RUNX1 (RUNX family transcription factor 1)
- SBDS (SBDS ribosome maturation factor)
- SCD (stearoyl-CoA desaturase)
- SLC37A4 (solute carrier family 37 member 4)
- SLPI (secretory leukocyte peptidase inhibitor)
- STAT1 (signal transducer and activator of transcription 1)
- STAT3 (signal transducer and activator of transcription 3)
- TACC2 (transforming acidic coiled-coil containing protein 2)
- TAFAZZIN (tafazzin, phospholipid-lysophospholipid transacylase)
- TGFB1 (transforming growth factor beta 1)
- TNF (tumor necrosis factor)
- TPM3 (tropomyosin 3)
- USB1 (U6 snRNA biogenesis phosphodiesterase 1)
- XBP1 (X-box binding protein 1)
